Organism: Danio rerio
Source: Gene Ontology annotations
Aspect: biological process
Evidence codes: IEA electronic annotation; ISS sequence or structural similarity

Genes annotated directly (1):
- fgf1a (fibroblast growth factor 1a): involved in, ISS

Genes annotated directly: involved in, IEA (7):
- abl1 (ABL proto-oncogene 1, non-receptor tyrosine kinase)
- casr (calcium sensing receptor)
- grm1b (glutamate metabotropic receptor 1b)
- lamtor2 (late endosomal/lysosomal adaptor, MAPK and MTOR activator 2)
- lamtor3 (late endosomal/lysosomal adaptor, MAPK and MTOR activator 3)
- pdgfrb (platelet-derived growth factor receptor, beta polypeptide)
- tab1 (TGF-beta activated kinase 1/MAP3K7 binding protein 1)

Further genes annotated to more specific terms (166):
abraa, aggf1, akap13b, alk, alkal1, alkal2b, ankrd6b, apela, arhgef3, arhgef3l, arhgef49, arnt, arnt2, arrb2a, atad5b, avpi1, axin1, bcar3, brd4, c1qtnf13, c5ar1, card14, card9, cart1, cart3,
cd44a, cd44b, cds1, chuk, ddr1, ddr2a, ddr2b, ddx41, dstyk, edar, eef1e1, erbb3a, ern2, extl3, f2rl1.2, fbxw7, fgf16, fgf17, fgf19, fgf3, fgf8a, fgf8b, fgfr1a, fgfr1b, fgfr2,
fgfr3, fgfr4, flt4, gadd45aa, gapdh, garem1, gper1, gpr137ba, gpr183a, gpr37a, gpr37b, gpr37l1a, gpr37l1b, hcst, igf1rb, ikbkb, ikbkg, il11a, il11b, irak1, irak1bp1, irak3, itsn2b, klhdc10, lamtor1,
lamtor4, lats2, lmcd1, lurap1l, map2k6, map3k7, mapk8b, mavs, mios, mtdhb, myd88, nck1a, nck1b, ndc80, nek7, net1, nod1, ntrk1, ntrk2b, ntrk3a, ntrk3b, otud5a, otud5b, pagr1, paqr7b,
pde8a, pde8b, pdgfaa, pdgfbb, pdgfc, pik3cg, pim2, pja2, prkcbb, prr5a, prr5b, prr5l, ptpn21, rell1, rictora, rictorb, robo4, ror1, rragcb, rragd, ryk, seh1l, sh3rf1, sh3rf2, sharpin,
shoc2, shrprbck1r, si:ch1073-75o15.3, si:ch211-158d24.4, si:ch211-191i18.4, si:ch73-383l1.1, si:ch73-40a2.1, si:dkey-29b11.3, si:dkey-6n21.12, si:rp71-17i16.5, slc38a9, smcr8b, spring1, stambpl1, sting1, stmp1, tab2, taok1b, taok2b, tek, terf2ip, tifa, tirap, tnfb, tnfrsf19,
tradd, traf2a, traf2b, traf3ip2l, trim62.1, vegfaa, vip, vipb, waca, wdr24, wdr59, wnt7ab, wnt7ba, wu:fc13h05, zdhhc1, zgc:172136

GO term: positive regulation of intracellular signal transduction
Any process that activates or increases the frequency, rate or extent of intracellular signal transduction.
Identifier: GO:1902533
Synonyms: positive regulation of intracellular signaling chain; up regulation of intracellular signal transduction; up regulation of intracellular signaling chain; up-regulation of intracellular signal transduction; up-regulation of intracellular signaling chain; upregulation of intracellular signal transduction
Parent terms: is a positive regulation of signal transduction; is a regulation of intracellular signal transduction
Regulates: positively regulates intracellular signal transduction
Child terms with annotated genes: positive regulation of TOR signaling (18); positive regulation of intracellular steroid hormone receptor signaling pathway (1); positive regulation of hippo signaling (3); positive regulation of canonical NF-kappaB signal transduction (33); positive regulation of MAPK cascade (66); positive regulation of calcium-mediated signaling (2); positive regulation of small GTPase mediated signal transduction (13); positive regulation of phosphatidylinositol 3-kinase/protein kinase B signal transduction (23); positive regulation of stress-activated protein kinase signaling cascade (3); positive regulation of inflammasome-mediated signaling pathway (6); positive regulation of cAMP/PKA signal transduction (3); positive regulation of RIG-I signaling pathway (1); positive regulation of non-canonical NF-kappaB signal transduction (7); positive regulation of signal transduction by p53 class mediator (1); positive regulation of cell cycle checkpoint (1); positive regulation of hypoxia-inducible factor-1alpha signaling pathway (2); positive regulation of SREBP signaling pathway (1); positive regulation of intrinsic apoptotic signaling pathway (3)
